Organism: Homo sapiens
Source: Enrichr library Jensen COMPARTMENTS
Set type: proteins located in a subcellular compartment
Resource: http://compartments.jensenlab.org/

Genes (13):
SMOX, EIPR1, TNFAIP3, AGRP, RAB2A, RBM8A, ABCC6, SMIM1, ATP4A, VPS53, PEX19, VPS54, VPS52

Gene set: EARP complex
